Organism: Caenorhabditis elegans
Source: WormEnrichr library GO Biological Process 2018
Set type: genes annotated to a Gene Ontology biological process

Genes (10):
- R05D11.9 (Sphingomyelin phosphodiesterase 4)
- sms-2 (Phosphatidylcholine:ceramide cholinephosphotransferase 2)
- sms-1 (Phosphatidylcholine:ceramide cholinephosphotransferase 1)
- asm-2 (Sphingomyelin phosphodiesterase 2)
- F53B1.2 (Sphingomyelin synthase-related 1)
- asm-1 (Sphingomyelin phosphodiesterase 1)
- sms-5 (Sphingomyelin synthase-related 2)
- T27F6.6 (Putative neutral sphingomyelinase)
- sms-3 (Putative phosphatidylcholine:ceramide cholinephosphotransferase 3;Sphingomyelin synthase-like domain-containing protein)
- asm-3 (Putative sphingomyelin phosphodiesterase asm-3;Sphingomyelin phosphodiesterase)

Gene list: sphingomyelin metabolic process (GO:0006684)
